# carbamoyl-phosphate synthase (glutamine-hydrolyzing) activity

Organism: Drosophila melanogaster
Source: Gene Ontology annotations
Aspect: molecular function
Evidence codes: EXP inferred from experiment; IDA direct assay; IEA electronic annotation; IMP mutant phenotype

Catalysis of the reaction: hydrogencarbonate + L-glutamine + 2 ATP + H2O = carbamoyl phosphate + L-glutamate + 2 ADP + phosphate + 2 H+.

Genes annotated directly (1):
- r (rudimentary): enables, IDA; EXP PMID:10080891; IDA PMID:28118; IMP PMID:4218218; 1 more

Identifier: GO:0004088
Synonyms: carbamoyl phosphate synthase (glutamine-hydrolyzing) activity
Parent terms: is a carbon-nitrogen ligase activity, with glutamine as amido-N-donor
